# L-serine biosynthetic process

Organism: Xenopus tropicalis
Source: Gene Ontology annotations
Aspect: biological process
Evidence codes: IBA biological aspect of ancestor; IEA electronic annotation

The chemical reactions and pathways resulting in the formation of L-serine.

Genes annotated directly (3):
- phgdh (phosphoglycerate dehydrogenase): acts upstream of or within, IEA
- psat1 (phosphoserine aminotransferase 1): acts upstream of or within, IEA | involved in, IBA
- psph (phosphoserine phosphatase): acts upstream of or within, IEA | involved in, IBA

Identifier: GO:0006564
Synonyms: L-serine anabolism; L-serine biosynthesis; L-serine formation; L-serine synthesis
Parent terms: is a L-serine metabolic process; is a serine family amino acid biosynthetic process; is a proteinogenic amino acid biosynthetic process
